Organism: Nakaseomyces glabratus CBS 138
Source: Gene Ontology annotations
Aspect: molecular function
Evidence codes: IEA electronic annotation

Genes annotated directly: enables, IEA (18):
- CAGL0F07491g
- CAGL0L08294g
- PAN1 (actin cytoskeleton-regulatory complex protein PAN1)
- CAGL0F09053g
- CAGL0G10065g
- CNB1 (calcineurin regulatory subunit B)
- CAGL0D00242g
- CAGL0A01177g
- CAGL0F04609g
- CAGL0K08954g
- INP53 (INP53)
- NTH2
- CAGL0M10615g
- CAGL0M00528g
- CAGL0A02948g
- CAGL0D01452g
- CAGL0F01771g
- NTH1

GO term: calcium ion binding
Binding to a calcium ion (Ca2+).
Identifier: GO:0005509
Parent terms: is a metal ion binding
